Gene list: pericarp
Species: Homo sapiens
Database: Harmonizome dataset TISSUES Text-mining Tissue Protein Expression Evidence Scores
Description: The ripened and variously modified walls of a plant ovary. (BRENDA Tissue and Enzyme Source Ontology, BTO_0001017)
Set type: tissue
Association: protein-tissue associations from automated text-mining of biomedical literature
Measurement: association by text-mining

Genes (314):
MYB, BCL2L11, MACF1, DET1, NDUFAB1, CAGE1, BRIX1, TAF13, RPS16, SRM, KLK15, IQUB, LOX, LSM4, PCK2, PCK1, FANCD2, PIGG, ACSL1, TYR, RPL35, TCF19, MGAM, MANBA, GUSB,
TAF10, RPL18, CHIA, GML, CA5A, DDB1, OPN1LW, OPN1MW2, ADH4, CAT, OPN1MW, SOD2, UCHL3, CHID1, UGP2, ADH1B, LIF, FEM1B, BOLL, SCP2, APLF, GCM2, PAICS, TRAK2, TRPM5,
MTR, ERF, PODN, CA5B, FBP2, AOX1, AP1M1, SMG1, NSUN2, TUB, MDH1, CYP2B6, ME2, DECR1, OR10A4, TCHH, ACO1, ME1, MAT1A, ERG, SRA1, PNLIP, SLK, NAA15, CPA2,
CA14, CA8, EEF1A1, ME3, ADH6, TOM1, DAND5, ORM2, DDX6, MDH2, CA6, DGAT1, CA7, SLC7A11, CA12, GAPDH, POMP, ACAA2, GSR, WEE1, DEFB1, PRODH, PAPSS1, OLR1, TRPC4AP,
CSN1S1, ODC1, GLB1, RORB, RPL32, LCMT2, PATE1, VPS11, CA13, CST4, FA2H, PFKM, SCD, EPGN, EEF1A1P6, PPP1R17, INS, TMEM11, FASN, GSAP, SYNPO, CDIPT, BMP2, ALLC, KRTAP1-3,
MLX, BORA, RBBP9, KRTAP1-1, TUBA1A, ADH7, HADHB, GPX5, KIN, GPX4, ALB, VEZF1, CTBP2, GANC, HLA-DMA, TRO, GPX1, MGAT4C, AKR1B10, MRC1, HMMR, TADA3, ALDOC, MEOX2, CNR1,
ALDOB, SORD, CASP3, ACACB, CA3, NEU2, CASP9, DGAT2, GNAS, GIPC1, ETFA, SDCBP, ACAA1, FLAD1, REEP5, SYNE1, CA9, RDH11, NIN, SET, MEGF6, MC5R, HMGB2, HOPX, CA10,
MCAT, DPEP1, USP9X, MAT2A, LTB, IL31RA, ALDOA, PDHX, LRP5, ACE2, RAC2, IDH2, CA1, HAT1, ARAF, AKT1, CLIP1, PGAM2, BAX, CD79A, PPA1, HK1, ARTN, TRDN, PGAM1,
SRCIN1, H2AC7, H2AC14, H2AC12, H2AJ, BPGM, MACROH2A2, H2AC17, H2AB1, H2AB2, H2AZ2, H2AC11, H2AC8, H2AC4, MACROH2A1, NRTN, CLPS, IDH1, TNFRSF11A, VHL, CTSA, TRIM37, BCKDHA, CEL, TPT1,
TP63, SKAP2, FBL, TPM3, CR1, PTMS, FGFR1, KMT2A, KAT5, NEUROG2, FBLL1, MATK, TCF4, ATP12A, ATP4A, SERPINA4, DNASE1, EIF4EBP1, WNT3A, PAX6, RUNX1T1, EMP1, PPP6C, ACACA, MC3R,
PPP5C, PPP3CC, PPP2CB, RPS6KB1, PPEF1, PARK7, GPI, PPP1CB, PCSK7, PPP3CB, TGFB3, PPP1CC, PTGDR, PPP3CA, COL18A1, PTBP1, HBB, CILK1, PPP4C, ASNS, PPP1CA, FDPS, PPP2CA, HNRNPDL, PPP1R1B,
TRAC, P2RX1, HNRNPC, NLE1, XDH, RPIA, CXCL1, CPB2, LEP, SLC25A16, HEXA, NPHS2, IVD, SLC17A5, SRY, NES, F10, GLUL, FGF1, KLKB1, BCS1L, EDNRB, CP, MMP12, CYB5A,
PRRC2A, PTPN1, RNASEH2A, CYP7A1, ABCC1, IRS1, GUCY2C, NPR1, MTOR, TSKU, MB, POR, SLC35A2, TSPO
